# MYBL1 (MYB proto-oncogene like 1)

Organism: Homo sapiens
Source: ChEA3 tissue library, cervix
Content: genes co-expressed with the factor in samples of this tissue

Co-expressed genes (300):
DEPDC1, LPGAT1, ITGB3BP, CRKL, LRRC58, SKIC3, CIP2A, UHMK1, FAM199X, RTTN, UGT8, USP1, FAR1, RAD51AP1, ABCB10, PKN2, CFHR3, ATL2, PTPDC1, RAD54B, ZNF700, ZNF148, RAVER2, SERTAD4, CENPK,
TTK, CAPRIN2, PDZD8, ECT2, MELK, EPB41L4B, CD24, MAGI3, FZD6, OTUD6B, HAUS6, ZZZ3, PLK4, HLTF, PSIP1, FEM1B, GPD2, SMIM13, XPO4, JRKL, IPPK, PRELID3B, DCAF4L2, CEP57, TRMT13,
PIEZO2, UBA5, DNA2, GPSM2, EQTN, BIVM, CFHR4, CEP70, MYSM1, KIF20B, RFC3, SMAD5, WWC2, SSX2IP, NCAPG, CDC7, NUF2, RANBP6, TBL1XR1, ARGLU1, TMX2P1, MASTL, GLMN, PRKD3, KIF14,
NPM1P40, ELP1, TMTC3, RRAS2, ZBTB33, SRGAP2C, RBM26, CEP97, NEMP1, PNPT1P1, LRRC40, SUV39H2, RBAK, KIF11, U2SURP, ARSJ, FAM20B, LRRC1, LIN54, TPD52L1, EXO1, VCPIP1, WDR43, DDIAS, EFCAB7,
SSX6P, MZT1, ABCG2, BPNT2, EIF2AK2, NUP50, SOCS6, ZNF749, DNM1L, FIGN, ELK4, OPA1, CACUL1, CENPE, RP11-761N21.2, VWA3B, ZNF443, FBXO28, ROCK2, CAND1, AGL, CTAGE15, CENPF, MTF2, MIB1,
HS2ST1, ZMYM1, ZNF367, SLC30A6, FRG1GP, PHIP, OSBPL3, CTNNAL1, KLHL9, MTX3, HYCC1, UCHL5, PPFIBP1, MET, C4orf46, DCUN1D4, PRKAB2, BIVM-ERCC5, LYPD6, ZNF680, MTAP, MPP7, EEF1A1P16, HSP90B1, COQ2,
PTAR1, LTN1, PDS5A, RP4-714D9.4, RLIM, TMPO, PIGK, RO60, SOCS4, TGFBR1, CARNMT1, RP13-492C18.2, SMC2, STK26, FUBP1, C3orf52, KIF21A, LIN9, KNL1, ELL2P1, WDR41, RP3-405J10.5, PLK2, YOD1, ABCC4,
CDK1, PAIP1P1, UHRF2, RNF169, ZC3H11A, ENDOD1, PRIMPOL, NRIP1, TRUB1, RNF217, SPDL1, ZWILCH, PPAT, PLCXD2, PIGN, EEF1AKMT2, FIGNL1, KIF23, SH3GL2, MTR, TCERG1, DGKH, PLEKHA8, BUB3, KLHL11,
DCAF17, TEX10, FKTN, POTEF, ARHGAP21, ATP13A3, RP11-181D18.4, MAN1A2, VMA21, PHTF2, MTFR1, ZNF132, TIGD2, RP11-384B12.3, RPS20P4, SLC26A2, ZRANB2, CEP290, CRYBG3, KITLG, TEX15, GNB4, ADAT2, CCP110, BBX,
ATG16L1, ARHGAP5, MFSD8, BMAL1, ZBTB41, ZDHHC23, PATJ, PANK3, RHOT1, SNRPGP4, RAB3GAP2, RP13-492C18.1, PRKAA2, FANCM, LGR4, VN1R83P, EFEMP1, TLCD4-RWDD3, DENND11, GSTCD, GGH, EIF2S3, ASAP2, ABCD3, CDC42P3,
NTAN1P2, CBX5P1, TLCD4, LANCL1, RP11-474D14.2, USP25, PRRG1, KIF24, NHLRC2, MSL2, ZBTB34, SERPINI1, KIF18A, WDR36, RASAL2, NUP43, ZBTB5, ZBTB11, INTS13, CKAP2, NUP58, BRIP1, KIF5B, SRSF1, SMC4,
FAM110C, ASAH2, POLR3G, GSK3B, RP5-862P8.2, NEU3, USP45, GPR180, LGALSL, CCSAP, SERBP1, DEK, PRPF40A, MTCO1P1, IGHVII-43-1D, LUC7L3, NCK1, NANP, UBA6, GINS1, STK17A, HNRNPA3, ALG6, SRSF11, ZGRF1
